PITPNA-AS1
Homo sapiens, Enrichr library lncHUB lncRNA Co-Expression

Set type: genes whose expression correlates most with the named gene across public RNA-seq samples
Resource: https://amp.pharm.mssm.edu/lnchub/

Genes (100):
- AARSD1 (alanyl-tRNA synthetase domain containing 1)
- ALKBH4 (alkB homolog 4, lysine demethylase)
- ARL16 (ARF like GTPase 16)
- ATP5ME (ATP synthase membrane subunit e)
- ATP5MJ (ATP synthase membrane subunit j)
- BACC1 (BPTF associated chromatin complex component 1)
- BOLA1 (bolA family member 1)
- C11orf98 (chromosome 11 open reading frame 98)
- CCDC142 (coiled-coil domain containing 142)
- CCDC167 (coiled-coil domain containing 167)
- CCDC51 (coiled-coil domain containing 51)
- CDPF1 (cysteine rich DPF motif domain containing 1)
- CHCHD5 (coiled-coil-helix-coiled-coil-helix domain containing 5)
- CINP (cyclin dependent kinase 2 interacting protein)
- COA8 (cytochrome c oxidase assembly factor 8)
- COMMD4 (COMM domain containing 4)
- COPS9 (COP9 signalosome subunit 9)
- CUTA (cutA divalent cation tolerance homolog)
- DGUOK (deoxyguanosine kinase)
- DPH1 (diphthamide biosynthesis 1)
- DPM3 (dolichyl-phosphate mannosyltransferase subunit 3, regulatory)
- EDF1 (endothelial differentiation related factor 1)
- ELP5 (elongator acetyltransferase complex subunit 5)
- ELP6 (elongator acetyltransferase complex subunit 6)
- EMC6 (ER membrane protein complex subunit 6)
- FDX2 (ferredoxin 2)
- FMC1 (formation of mitochondrial complex V assembly factor 1)
- GABARAP (GABA type A receptor-associated protein)
- GADD45GIP1 (GADD45G interacting protein 1)
- GPS2 (G protein pathway suppressor 2)
- HSCB (HscB mitochondrial iron-sulfur cluster cochaperone)
- LAMTOR4 (late endosomal/lysosomal adaptor, MAPK and MTOR activator 4)
- LBHD1 (LBH domain containing 1)
- LENG1 (leukocyte receptor cluster member 1)
- MBLAC1 (metallo-beta-lactamase domain containing 1)
- MCRIP1 (MAPK regulated corepressor interacting protein 1)
- MDP1 (magnesium dependent phosphatase 1)
- MED11 (mediator complex subunit 11)
- MICOS13 (mitochondrial contact site and cristae organizing system subunit 13)
- MRM3 (mitochondrial rRNA methyltransferase 3)
- MRPL24 (mitochondrial ribosomal protein L24)
- MRPL27 (mitochondrial ribosomal protein L27)
- MRPL28 (mitochondrial ribosomal protein L28)
- MRPL52 (mitochondrial ribosomal protein L52)
- MRPL53 (mitochondrial ribosomal protein L53)
- MRPL54 (mitochondrial ribosomal protein L54)
- MRPS11 (mitochondrial ribosomal protein S11)
- MRPS21 (mitochondrial ribosomal protein S21)
- MRPS26 (mitochondrial ribosomal protein S26)
- MYG1 (MYG1 exonuclease)
- MYL5 (myosin light chain 5)
- NAA38 (N-alpha-acetyltransferase 38, NatC auxiliary subunit)
- NDUFA11 (NADH:ubiquinone oxidoreductase subunit A11)
- NDUFA13 (NADH:ubiquinone oxidoreductase subunit A13)
- NDUFAF8 (NADH:ubiquinone oxidoreductase complex assembly factor 8)
- NDUFB1 (NADH:ubiquinone oxidoreductase subunit B1)
- NDUFB10 (NADH:ubiquinone oxidoreductase subunit B10)
- NELFE (negative elongation factor complex member E)
- NFKBIL1 (NFKB inhibitor like 1)
- OVCA2 (OVCA2 serine hydrolase domain containing)
- OXLD1 (oxidoreductase like domain containing 1)
- PELP1 (proline, glutamate and leucine rich protein 1)
- PET100 (PET100 cytochrome c oxidase chaperone)
- PEX39 (peroxisomal biogenesis factor 39)
- PHPT1 (phosphohistidine phosphatase 1)
- POLR2J (RNA polymerase II subunit J)
- POP5 (POP5 ribonuclease P/MRP subunit)
- PSMB6 (proteasome 20S subunit beta 6)
- PTGES3L-AARSD1 (PTGES3L-AARSD1 readthrough)
- PTRHD1 (peptidyl-tRNA hydrolase domain containing 1)
- RNASEH2C (ribonuclease H2 subunit C)
- RNASEK (ribonuclease K)
- RNASEK-C17orf49 (RNASEK-C17orf49 readthrough)
- RNF167 (ring finger protein 167)
- RNF25 (ring finger protein 25)
- RPAIN (RPA interacting protein)
- RPS19BP1 (ribosomal protein S19 binding protein 1)
- SDHAF1 (succinate dehydrogenase complex assembly factor 1)
- SELENOH (selenoprotein H)
- SLC25A11 (solute carrier family 25 member 11)
- SMDT1 (single-pass membrane protein with aspartate rich tail 1)
- SMIM26 (small integral membrane protein 26)
- SPAG7 (sperm associated antigen 7)
- SSNA1 (SS nuclear autoantigen 1)
- STX8 (syntaxin 8)
- SURF2 (surfeit 2)
- SWI5 (SWI5 homologous recombination repair protein)
- TIMM22 (translocase of inner mitochondrial membrane 22)
- TMEM256 (transmembrane protein 256)
- TRAPPC1 (trafficking protein particle complex subunit 1)
- TSR3 (TSR3 ribosome maturation factor)
- TZMP1 (transition zone microprotein 1)
- UBL5 (ubiquitin like 5)
- USE1 (unconventional SNARE in the ER 1)
- VCF2 (VCP nuclear cofactor family member 2)
- WDR83 (WD repeat domain 83)
- XTBD1 (XRN2 binding domain containing 1)
- YBEY (ybeY metalloendoribonuclease)
- ZMAT5 (zinc finger matrin-type 5)
- ZNHIT1 (zinc finger HIT-type containing 1)
